Organism: Homo sapiens
Source: Harmonizome dataset HMDB Metabolites of Enzymes
Set type: metabolite
Association: protein-metabolite associations by manual literature curation
Measurement: association by literature curation

Genes (80):
- PLCB2 (phospholipase C beta 2)
- PLCXD1 (phosphatidylinositol specific phospholipase C X domain containing 1)
- PIGM (phosphatidylinositol glycan anchor biosynthesis class M)
- PLCB1 (phospholipase C beta 1)
- ATP10A (ATPase phospholipid transporting 10A (putative))
- ATP11B (ATPase phospholipid transporting 11B (putative))
- PLCB4 (phospholipase C beta 4)
- PLSCR5 (phospholipid scramblase family member 5)
- ATP8A1 (ATPase phospholipid transporting 8A1)
- ACAP1 (ArfGAP with coiled-coil, ankyrin repeat and PH domains 1)
- PLCG1 (phospholipase C gamma 1)
- PLSCR1 (phospholipid scramblase 1)
- PLCE1 (phospholipase C epsilon 1)
- PIGV (phosphatidylinositol glycan anchor biosynthesis class V)
- ASAP1 (ArfGAP with SH3 domain, ankyrin repeat and PH domain 1)
- PTDSS2 (phosphatidylserine synthase 2)
- ATP8B2 (ATPase phospholipid transporting 8B2)
- PIP4P2 (phosphatidylinositol-4,5-bisphosphate 4-phosphatase 2)
- PIP4P1 (phosphatidylinositol-4,5-bisphosphate 4-phosphatase 1)
- PIGC (phosphatidylinositol glycan anchor biosynthesis class C)
- CAVIN2 (caveolae associated protein 2)
- PLCG2 (phospholipase C gamma 2)
- PTDSS1 (phosphatidylserine synthase 1)
- ATP8B4 (ATPase phospholipid transporting 8B4 (putative))
- PLCH2 (phospholipase C eta 2)
- PLCD1 (phospholipase C delta 1)
- INPPL1 (inositol polyphosphate phosphatase like 1)
- PIGS (phosphatidylinositol glycan anchor biosynthesis class S)
- PIGA (phosphatidylinositol glycan anchor biosynthesis class A)
- PIK3CG (phosphatidylinositol-4,5-bisphosphate 3-kinase catalytic subunit gamma)
- ATP10D (ATPase phospholipid transporting 10D (putative))
- PLCD3 (phospholipase C delta 3)
- PLTP (phospholipid transfer protein)
- PLSCR4 (phospholipid scramblase 4)
- PIGB (phosphatidylinositol glycan anchor biosynthesis class B)
- PLCH1 (phospholipase C eta 1)
- ATP8A2 (ATPase phospholipid transporting 8A2)
- PIGQ (phosphatidylinositol glycan anchor biosynthesis class Q)
- PLCD4 (phospholipase C delta 4)
- PLCZ1 (phospholipase C zeta 1)
- PIK3CB (phosphatidylinositol-4,5-bisphosphate 3-kinase catalytic subunit beta)
- ATP10B (ATPase phospholipid transporting 10B (putative))
- PIGO (phosphatidylinositol glycan anchor biosynthesis class O)
- PIGH (phosphatidylinositol glycan anchor biosynthesis class H)
- PIGU (phosphatidylinositol glycan anchor biosynthesis class U)
- PIK3CD (phosphatidylinositol-4,5-bisphosphate 3-kinase catalytic subunit delta)
- ATP9A (ATPase phospholipid transporting 9A)
- PIGY (phosphatidylinositol glycan anchor biosynthesis class Y)
- PITPNM1 (phosphatidylinositol transfer protein membrane associated 1)
- PLSCR2 (phospholipid scramblase 2)
- ATP11C (ATPase phospholipid transporting 11C (ATP11C blood group))
- PLSCR3 (phospholipid scramblase 3)
- PIGN (phosphatidylinositol glycan anchor biosynthesis class N)
- ATP8B3 (ATPase phospholipid transporting 8B3)
- PIGG (phosphatidylinositol glycan anchor biosynthesis class G (EMM blood group))
- ATP8B1 (ATPase phospholipid transporting 8B1)
- PREX1 (phosphatidylinositol-3,4,5-trisphosphate dependent Rac exchange factor 1)
- PISD (phosphatidylserine decarboxylase)
- PITPNB (phosphatidylinositol transfer protein beta)
- PIK3CA (phosphatidylinositol-4,5-bisphosphate 3-kinase catalytic subunit alpha)
- PLA1A (phospholipase A1 member A)
- PITPNM3 (PITPNM family member 3)
- PLCXD3 (phosphatidylinositol specific phospholipase C X domain containing 3)
- INPP5D (inositol polyphosphate-5-phosphatase D)
- PIGF (phosphatidylinositol glycan anchor biosynthesis class F)
- PTEN (phosphatase and tensin homolog)
- PITPNM2 (phosphatidylinositol transfer protein membrane associated 2)
- PIGL (phosphatidylinositol glycan anchor biosynthesis class L)
- PITPNA (phosphatidylinositol transfer protein alpha)
- PIGT (phosphatidylinositol glycan anchor biosynthesis class T)
- PLCXD2 (phosphatidylinositol specific phospholipase C X domain containing 2)
- PIGZ (phosphatidylinositol glycan anchor biosynthesis class Z (Gwada blood group))
- TPTE2 (transmembrane phosphoinositide 3-phosphatase and tensin homolog 2)
- PLCB3 (phospholipase C beta 3)
- PIGW (phosphatidylinositol glycan anchor biosynthesis class W)
- ATP11A (ATPase phospholipid transporting 11A)
- PITPNC1 (phosphatidylinositol transfer protein cytoplasmic 1)
- PIGX (phosphatidylinositol glycan anchor biosynthesis class X)
- PLEKHA8 (pleckstrin homology domain containing A8)
- PIK3C3 (phosphatidylinositol 3-kinase catalytic subunit type 3)

Gene set: PIP2(20:4(8Z,11Z,14Z,17Z)/18:0)
Link: http://www.hmdb.ca/metabolites/HMDB10137
